# Short leg

Organism: Homo sapiens
Source: DisGeNET, all sources
Class: Finding

Score 0.1 to 0.3 (7):
- ALPL (alkaline phosphatase, biomineralization associated)
- SLC26A2 (solute carrier family 26 member 2)
- MMP13 (matrix metallopeptidase 13)
- PPIB (peptidylprolyl isomerase B)
- NOG (noggin)
- TRPV4 (transient receptor potential cation channel subfamily V member 4)
- ARL6IP6 (ARF like GTPase 6 interacting protein 6)

UMLS: C0426901
